post-translational protein modification
Homo sapiens, Harmonizome dataset GO Biological Process Annotations 2023

The process of covalently altering one or more amino acids in a protein after the protein has been completely translated and released from the ribosome. (Gene Ontology, GO_0043687)

Link: http://amigo.geneontology.org/amigo/term/GO_0043687
Set type: biological process
Association: gene-biological process associations from curated gene annotations
Measurement: association by literature curation

Genes (49):
ATG5, AURKB, BAZ1B, CCNA2, CDK2, COPS5, DCAF1, DSCC1, ESCO1, ESCO2, FAM20C, FN3K, FN3KRP, HLCS, JAK2, MAP3K12, PADI4, PARP1, PARP10, PARP11, PARP12, PARP15, PARP16, PARP2, PARP3,
PARP6, PARP8, PARP9, PKN1, PRKCA, PRKCB, PRKCD, RBX1, RHBDD1, RNF7, RPS6KA4, RPS6KA5, SENP8, STT3A, STT3B, SUMF1, TNKS, TNKS2, TTL, UBA3, UBE2F, UBE2M, UCHL3, ZC3HAV1
